Organism: Danio rerio
Source: ZFIN single-gene phenotypes, by affected structure or process
Aspect: biological process

Genes whose perturbation gives this phenotype (4):
- csf1ra (colony stimulating factor 1 receptor, a): (decreased process quality) csf1ra<mh5/mh5> (AB) ZDB-PUB-200115-2
- cdh11 (cadherin 11, type 2, OB-cadherin (osteoblast)): (disrupted) WT + MO2-cdh11 ZDB-PUB-090716-3
- leo1 (LEO1 component of Paf1/RNA polymerase II complex): (disrupted) AB + MO1-leo1 ZDB-PUB-120702-4; (disrupted) leo1<knu6/knu6>; vu12Tg ZDB-PUB-120702-4
- bnc2 (basonuclin zinc finger protein 2): (disrupted) bnc2<utr16e1/utr16e1> ZDB-PUB-091215-35

Phenotype: pigment cell development
The process whose specific outcome is the progression of a pigment cell over time, from its formation to the mature structure. Cell development does not include the steps involved in committing a cell to a pigment cell fate.
Identifier: GO:0070285
Parent terms: is a cell development; part of pigment cell differentiation
